Organism: Homo sapiens
Source: Harmonizome dataset DepMap CRISPR Gene Dependency
Set type: cell line
Association: gene-cell line associations by sensitivity of cell line to gene knockdown
Measurement: relative cell proliferation

Genes (560):
IRX2, NEFM, FBLN2, MYLK3, GPR143, NCR1, DGKE, CLDN18, DEFA6, CRYAA, BEND5, OLFM1, SCOC, EPB41L4B, CSRP3, ARSL, ATF3, FRMD6, ANOS1, FHL1, DSPP, AQP8, PRSS57, ASB2, CDRT15L2,
LIMS2, CEACAM8, MAGEB2, IL1R1, PRICKLE1, MAML3, GRM2, FBXO30, ARFGAP1, PSMB8, ALPP, IBSP, SLIT1, IGSF9, TMEM252, RIMBP2, FPGT, SEMA6D, C2CD2L, EFHC1, PHF20L1, FBXO38, SAR1B, RHAG, NCR3,
MC4R, PANX2, OR4K17, SSTR5, POPDC2, DGKI, PRKCB, IKBIP, SELE, EPB41L4A, DUSP26, PCDHA10, NRM, SBF2, LPCAT2, OR2A14, SLITRK4, SOWAHB, TESC, TENT4A, CDH22, DPP10, TSPAN19, WFS1, SPATA18,
PLEKHH3, CAMTA1, NR3C1, TNFSF14, LRPAP1, MAGEC2, PP2D1, KRTAP22-2, PAX2, IFT80, MANBA, RGS20, C5orf52, LIPG, FBXO41, TECRL, MAN2B2, PHAF1, PCDHAC2, NUTM1, VSX2, HLA-DMB, PARP6, IRF5, PITHD1,
TNIK, NUCB1, RNF115, TRPV3, HACD4, AHRR, OR2AP1, ZNF677, VWC2, EMX2, TEX19, EVC2, EFCAB12, TMC3, FCRLB, PHGR1, KCNJ13, CD6, PCDHGA12, ITM2C, ASGR2, EPG5, PABPC1L, ENTREP1, TIPE3,
OR8B4, GPR88, CACNA2D3, OR4C6, MANEAL, SUMF1, ABHD16A, NICOL1, ITGB3, SIGIRR, FNDC4, OR8B8, DBH, TRPC6, ALDH2, DDR1, FAABTP, POU4F1, PAQR8, WIF1, KIRREL3, GNPDA1, CRTC1, KASH5, DCC,
CD40, NMUR2, TUBB6, ZNF132, CXCL6, GPATCH8, GPX6, ZUP1, NAA11, CEL, RCAN2, FAM20A, HBS1L, SEMA3A, CHST5, TK2, ANXA9, PCDHA13, HSPB6, TECTB, DGKA, SDK2, OR52E8, TSPAN5, ZIK1,
NR1I2, SLC5A8, NPTX1, CDON, KRT75, ZNF415, FARP2, CD96, TREM1, SORBS3, GC, HABP4, SHISA6, PRRT4, FGFBP3, JSRP1, OR5AC2, PLA2R1, TBXAS1, FUT1, EPHA1, KIF3B, APLNR, SLC2A10, DST,
ISX, GOLM2, OR2M4, EVA1C, FZD7, TMOD4, COBL, DLEU7, TSNAXIP1, EIF2AK2, GJD2, FSCB, ACSL6, IRGM, EID3, MC5R, DHX58, ZNF563, TSC1, PDZRN3, SLC68A1, CHST14, TRIM4, OSM, FRMPD2,
TMEM121, ADAP1, MAGEA1, TWF2, SP4, PRSS55, ENO2, SLC7A14, PCDHGB7, IL5RA, PIGZ, ERO1A, DMRTB1, MBIP, TNNT1, DNASE1L2, CORO1A, YLPM1, TMEM181, GFRA4, WIPI2, GIPC2, OR10R2, ANKS1B, AGAP3,
BBX, ZNF646, DCP1B, PER3, DCDC1, LRRC41, LGALS3, GDF7, KCNB2, RABL2A, BMP8B, FLCN, TLE6, CDKN2A, VIPR1, PABPC3, SNTN, CLEC7A, PIWIL2, TMEM255A, ABCC11, OR51G2, ITGAM, ABCA10, PSORS1C1,
VRTN, PLEKHH2, EZH1, FOXR2, GFUS, JAKMIP1, WDR86, UROC1, MGST2, CEP295NL, SPATA24, KRTAP10-2, TRPC7, KISS1, KRT13, BLVRB, LRRC27, CAPZA3, OR51L1, PAIP2B, PFKFB3, HOXD13, MTHFR, LRCH2, ARMCX6,
HACL2, PHYHIP, TNFRSF14, CFAP77, GCH1, ENPP1, FGF3, ITGAX, TEF, HNRNPUL2, GAREM2, ARHGAP44, NFKBIA, MAP3K5, TSC2, NALCN, SAT1, EML6, CRYBA4, TNFSF13, OR9G4, MS4A8, RHOXF2B, GPX5, EIF2AK4,
GIGYF1, TGFBR1, ZNF175, PLEKHO1, LRRC61, FGF7, GPBP1L1, MMP20, CAMKMT, SLC30A10, IL1RAP, MEGF8, FADD, CACNA1E, IL21R, DCX, P2RX4, LPAR3, OTUB2, SPTA1, LIPK, ZBTB4, CBX1, DUSP15, DOK6,
MARCKS, FBLN7, TMEM176A, ADPRHL1, TNRC6B, KCTD17, EMILIN1, OR13A1, TRIM36, COL11A1, H3-4, RNF149, NXNL1, CEACAM3, HSD17B13, CORO2A, NMRK1, RNF114, GATAD1, PHF1, MYO5A, TTC21A, ABCC1, FCMR, NUP210,
NXPH3, OR6N2, JTB, CCDC43, B3GNT9, CLEC4G, TFCP2, COL4A4, TAOK3, CHST13, TRIM6, HEYL, ZACN, HTR3A, ALOX5AP, HNF4G, NR1D1, THNSL2, LIPN, TMEM17, ATG10, ZCCHC18, PLA2G4E, ARTN, EHD3,
KLK13, CHLSN, ACSM1, POLI, MRTFB, INSRR, ECRG4, ANGPTL4, USP33, LRRTM4, PADI2, ZNF230, FAM111B, CXXC5, ABCG8, NMBR, UMODL1, PCDHGA4, C1QTNF7, DYNLT4, GUCY2C, GLDC, SULF1, TMEM200A, RNF19A,
SPRED1, IL11, ADGRG2, MSANTD4, ZNF419, PLA2G7, MOSPD1, MAGEC3, DNASE1L1, CD276, CCDC171, ZNF609, ADAM22, MAP1LC3B, ART4, SH3BGR, NLRP4, SLC17A5, OR56B4, TMBIM6, MYD88, DENND1A, SYPL2, BCAR3, APBB1,
PEBP1, XKR4, VCL, KIAA0232, ATL1, RBM6, MARCHF2, NRL, KIR3DL2, AMH, WDR35, TRPM3, OR10H1, SHROOM1, S100B, SLC35H1, PGM1, SLC52A1, AP4E1, TRIM43, ST6GALNAC3, LRP11, SERPINB4, DZIP1, GABRP,
LSM14A, KLF15, STAC, QSOX2, GRM3, RAI14, ATAD2, CAPN7, FGGY, HMCN1, UBXN10, VPS39, C10orf120, PLAA, KRT14, TM9SF4, GRP, DCANP1, OR6C76, FCGRT, CACNG1, EFNB3, ST7L, SLCO6A1, FUT7,
BRK1, MGST1, CD34, VWA5A, PKD1L1, CNIH3, DRAXIN, OR5AS1, LILRA5, ZNF483, SRL, TAAR6, ZNF813, SEC16B, OR13F1, SNTG2, PGAP1, ADCK2, USP2, FAAH2, CLGN, KCNQ1, IZUMO3, CCDC8, PRKCH,
RASL12, RDH14, UGT2B17, SERPINA11, KRT6C, RECK, PDIA3, HOXB3, KRTAP10-1, ULK3, WNT3, ADAT1, TNFRSF21, MUCL3, ZYX, LAMP2, KRTAP4-8, PCDHGB4, PVALB, BBOX1, HLA-DPB1, LRFN1, SLC4A10, MS4A1, KRT35,
TENT5B, NKD1, REM1, CDK3, TCF20, IQUB, PTN, PXDNL, COL8A2, FAM13C

Set: SUM159PT
Link: https://depmap.org/portal/cell_line/ACH-001391
